mmu-miR-501-5p
Mus musculus, RegNetwork

Targets (339):
Nr3c1, Has2, Larp1, Tnfsf11, Eln, Cntn1, Chodl, Rnf11, Pls3, Pcolce2, Chmp7, Atrx, Tcf7l2, Lhfpl4, Bpifb4, Ctbp1, Pex5l, Fgd6, Mtcl1, Fam162a, Sephs1, Zfp704, Stk16, Srr, Ttn,
Gpr101, Ppp6r3, Krr1, Tenm4, Ccdc198, Tmem60, Vps25, Fcsk, Cldn19, Adamts13, Il5ra, Cd320, Tcaf1, Mff, Arhgef37, Bag2, Dlx3, Pamr1, Mga, Ophn1, Lama4, Ssxb3, Rassf8, Igf2bp1, Btg1,
Larp6, Timcc, Tmx1, Map2k1, Cfh, Nup54, Wdr20, Atxn7l3, Fbxo16, Zc3h7a, Ssxb2, Psmb6, Prdm5, Atxn1l, Ppp1r9a, Wfdc6a, Vdac2, Wdr45, Atf6b, Plxnb1, Rabgef1, Qki, Ret, Fchsd2, Myo10,
Phc1, Ankib1, Zfp143, Slitrk5, Med13, Bptf, Klf10, Ssxb1, Igfbp2, Prss44, Asap3, Jun, Ptprj, BC055111, Ppp2r5e, Map3k8, Nr2f1, Steap2, Pbdc1, Snx17, Tob2, Stt3b, Trim39, Nr2f2, Klhl14,
Nhsl3, Slc35b1, Tnrc6b, Adcyap1, Ssxb5, Bclaf1, Rsbn1, Strada, Arfgef1, Macroh2a2, Zfp827, Pi4kb, Grina, Cpne2, Zic4, Foxc1, Calcoco1, Lrtm1, Sqle, Cachd1, Tapt1, Arid3b, Kcnd2, Rbm27, Taf5l,
Borcs6, Prim2, Top1, Smarca1, Phf6, Tnni2, Hes5, Thsd4, Atg2a, Cpsf2, Senp3, Kif1c, Neu2, Nhej1, Myom1, Rai14, Wtap, Cct4, Samhd1, Fars2, Epc1, Slc39a5, Plet1, Pgpep1l, Gm904,
Lratd2, Zeb2os, Aldh6a1, Kif2a, Grpr, Bcl6, Eva1a, 4930562F07Rik, Ikzf4, C77370, Syne1, Zeb2, Sfxn1, Cnga3, Ring1, Ube2q1, Kirrel2, Zswim9, Rdx, Mgat5, Mefv, Dbndd2, Elavl4, Krt28, Pten,
Bod1l, Rgl1, Tasor, Pnn, Nell1, Odz3, Myb, 1700025G04Rik, Macf1, Pex12, Memo1, Ecm1, Rasl10b, Ube4b, Vkorc1l1, Ubap1, Ascc2, Ascl2, Nkx2-3, Nfil3, Pbrm1, Zc3h4, Ctdspl2, Pcdh8, Nicn1,
Kcnj10, Scn8a, Parp16, Pkig, Abhd14a, Cul1, Syvn1, Mylk, Dtx3, Leprotl1, Camta1, Ttll6, Suz12, Ppp1r12a, Atl2, Otud3, Igbp1, Gpm6b, Usp12, Plod3, Slc35b3, Cdc27, Ubfd1, Cd248, Abhd17a,
Rtn4, Srsf2, Wipf2, Smcp, Ifrd2, Wfdc6b, Zmym4, Pdk1, Lyzl4, Rlim, Ypel2, Hcn1, Sys1, Hkdc1, Dele1, Arhgef25, Ms4a20, Slc35a2, Ky, Acox2, Fcgr2b, Cops7b, Fam117b, Tspan13, Btk,
Rpgrip1l, Mepce, Npr3, Tgfbi, Il3, Sat2, Phf7, Aldh1a1, Oaz3, Clock, Mycl, Atp1b4, Dpp6, Edem1, Sgpp1, C030006K11Rik, Cldn34b2, Bet1, Pxk, Kcnc2, Taok1, Lrrc1, Lrrc20, Pitx2, Atp6v1h,
Lman1l, Zpr1, Slc39a2, Hspb8, Clrn3, Mical1, Fubp1, Fkbp9, Hdgf, Nadk2, Clvs1, Snx12, Lamc1, Alx1, Adipor2, Dcx, Ppp1r3a, Cux2, Ankrd40, Fam243, Celsr2, Mdfic, M6pr, Iqcm, Tmem198,
Sgip1, Robo2, Hnrnpa2b1, 4930550C14Rik, Zbtb18, Isoc2b, AU022751, Msi2, Smcr8, Ctdsp1, Nol4, Sim1, Dcun1d1, Cks1b, Col15a1, Agbl5, Jade2, Satb2, Mex3a, Cers2, Cd164, Gphb5, Togaram1, Cadm4, Lsamp,
Errfi1, Fgf18, Prr32, Creld1, Tnc, Celf2, Zfp821, Phip, Dcc, Tex264, Mef2c, Sp9, Frmd6, Ubald1
